LINC00347
Homo sapiens, Enrichr library lncHUB lncRNA Co-Expression

Set type: genes whose expression correlates most with the named gene across public RNA-seq samples
Resource: https://amp.pharm.mssm.edu/lnchub/

Genes (100):
- AFAP1 (actin filament associated protein 1)
- AGMO (alkylglycerol monooxygenase)
- AKAP6 (A-kinase anchoring protein 6)
- ASB9 (ankyrin repeat and SOCS box containing 9)
- B4GALT6 (beta-1,4-galactosyltransferase 6)
- BCAP29 (B cell receptor associated protein 29)
- BIRC7 (baculoviral IAP repeat containing 7)
- C5orf58 (chromosome 5 open reading frame 58)
- C7orf25 (chromosome 7 open reading frame 25)
- CALU (calumenin)
- CDC25B (cell division cycle 25B)
- CFAP20DC (CFAP20 domain containing)
- CHCHD6 (coiled-coil-helix-coiled-coil-helix domain containing 6)
- CHM (CHM Rab escort protein)
- CHRDL1 (chordin like 1)
- CNIH3 (cornichon family AMPA receptor auxiliary protein 3)
- COL19A1 (collagen type XIX alpha 1 chain)
- COL22A1 (collagen type XXII alpha 1 chain)
- CSAG1 (chondrosarcoma associated gene 1)
- CT45A1 (cancer/testis antigen family 45 member A1)
- CT45A10 (cancer/testis antigen family 45 member A10)
- CT45A2 (cancer/testis antigen family 45 member A2)
- CT45A3 (cancer/testis antigen family 45 member A3)
- CT45A5 (cancer/testis antigen family 45 member A5)
- CT45A6 (cancer/testis antigen family 45 member A6)
- CT45A7 (cancer/testis antigen family 45 member A7)
- CT45A8 (cancer/testis antigen family 45 member A8)
- CT45A9 (cancer/testis antigen family 45 member A9)
- CTXND1 (cortexin domain containing 1)
- CUL4A (cullin 4A)
- DCTD (dCMP deaminase)
- DNASE2B (deoxyribonuclease 2 beta)
- DOCK4 (dedicator of cytokinesis 4)
- EDN3 (endothelin 3)
- EYA1 (EYA transcriptional coactivator and phosphatase 1)
- F2R (coagulation factor II thrombin receptor)
- F2RL2 (coagulation factor II thrombin receptor like 2)
- FAM133A (family with sequence similarity 133 member A)
- FANCB (FA complementation group B)
- FCGR2A (Fc gamma receptor IIa)
- FSTL5 (follistatin like 5)
- GP1BA (glycoprotein Ib platelet subunit alpha)
- HMCN1 (hemicentin 1)
- IGFBP3 (insulin like growth factor binding protein 3)
- IL1RAP (interleukin 1 receptor accessory protein)
- ITGB3 (integrin subunit beta 3)
- KATNAL1 (katanin catalytic subunit A1 like 1)
- LAMP1 (lysosome associated membrane protein 1)
- LIF (LIF interleukin 6 family cytokine)
- LOXL3 (lysyl oxidase like 3)
- LOXL4 (lysyl oxidase like 4)
- LRGUK (leucine rich repeats and guanylate kinase domain containing)
- MAGEA1 (MAGE family member A1)
- MAGEA12 (MAGE family member A12)
- MAMDC2 (MAM domain containing 2)
- MBTPS2 (membrane bound transcription factor peptidase, site 2)
- MEOX2 (mesenchyme homeobox 2)
- MIMS1 (mitochondrial inner membrane structural 1)
- MOK (MOK protein kinase)
- MORC4 (MORC family CW-type zinc finger 4)
- MOSPD2 (motile sperm domain containing 2)
- MRGPRX3 (MAS related GPR family member X3)
- MYL10 (myosin light chain 10)
- NELL1 (neural EGFL like 1)
- NFATC2 (nuclear factor of activated T cells 2)
- NPAS2 (neuronal PAS domain protein 2)
- NRP2 (neuropilin 2)
- NT5C3A (5'-nucleotidase, cytosolic IIIA)
- NXT2 (nuclear transport factor 2 like export factor 2)
- OSTM1 (osteoclastogenesis associated transmembrane protein 1)
- PCDHB6 (protocadherin beta 6)
- PDGFA (platelet derived growth factor subunit A)
- PLOD3 (procollagen-lysine,2-oxoglutarate 5-dioxygenase 3)
- PLXNA1 (plexin A1)
- POLR1B (RNA polymerase I subunit B)
- PYROXD2 (pyridine nucleotide-disulphide oxidoreductase domain 2)
- ROPN1 (rhophilin associated tail protein 1)
- SEL1L2 (SEL1L2 adaptor subunit of SYVN1 ubiquitin ligase)
- SERPINE2 (serpin family E member 2)
- SFRP1 (secreted frizzled related protein 1)
- SH3TC2 (SH3 domain and tetratricopeptide repeats 2)
- SLC35B4 (solute carrier family 35 member B4)
- SNTB2 (syntrophin beta 2)
- SNX10 (sorting nexin 10)
- SPRY4 (sprouty RTK signaling antagonist 4)
- SRPX (sushi repeat containing protein X-linked)
- STEAP1B (STEAP family member 1B)
- STK10 (serine/threonine kinase 10)
- SYNM (synemin)
- TAAR9 (trace amine associated receptor 9)
- TBC1D20 (TBC1 domain family member 20)
- TFAP2C (transcription factor AP-2 gamma)
- TPH2 (tryptophan hydroxylase 2)
- TRAF1 (TNF receptor associated factor 1)
- TRIML2 (tripartite motif family like 2)
- TYW1B (tRNA-yW synthesizing protein 1 homolog B)
- UBE2L5 (ubiquitin conjugating enzyme E2 L5)
- VAMP7 (vesicle associated membrane protein 7)
- WIPF1 (WAS/WASL interacting protein family member 1)
- YY2 (YY2 transcription factor)
